Organism: Homo sapiens
Source: Probes & Drugs

Targets (4):
- REP: biochemical pActivity 5.4
- ABAT (4-aminobutyrate aminotransferase): inhibitor; biochemical pActivity 4.78
- MAOB (monoamine oxidase B): inhibitor
- ALDH5A1 (aldehyde dehydrogenase 5 family member A1): biochemical pActivity 4.61

Compound: P-Hydroxybenzaldehyde
